Set: NR2F1
Species: Homo sapiens
Database: Harmonizome dataset MotifMap Predicted Transcription Factor Targets
Description: nuclear receptor subfamily 2, group F, member 1. The protein encoded by this gene is a nuclear hormone receptor and transcriptional regulator. The encoded protein acts as a homodimer and binds to 5'-AGGTCA-3' repeats. Defects in this gene are a cause of Bosch-Boonstra optic atrophy syndrome (BBOAS). [provided by RefSeq, Apr 2014] (NCBI Entrez Gene Database, 7025)
Set type: transcription factor
Association: target gene-transcription factor associations predicted using known transcription factor binding site motifs
Measurement: association by computational motif search

Genes (34):
- DDX41 (DEAD-box helicase 41)
- SKIC2 (SKI2 subunit of superkiller complex)
- FDX2 (ferredoxin 2)
- STK11 (serine/threonine kinase 11)
- ADPGK-AS1 (ADPGK antisense RNA 1)
- APOC3 (apolipoprotein C3)
- RPL34 (ribosomal protein L34)
- EFNB1 (ephrin B1)
- SHFL (shiftless antiviral inhibitor of ribosomal frameshifting)
- MDK (midkine)
- NOP2 (NOP2 nucleolar protein)
- CORO1A (coronin 1A)
- CSRNP3 (cysteine and serine rich nuclear protein 3)
- HNF1A (HNF1 homeobox A)
- MYO1C (myosin IC)
- SEPTIN1 (septin 1)
- FOXS1 (forkhead box S1)
- RREB1 (ras responsive element binding protein 1)
- TBC1D22A (TBC1 domain family member 22A)
- MRPL4 (mitochondrial ribosomal protein L4)
- WDR7 (WD repeat domain 7)
- DENND1B (DENN domain containing 1B)
- SLC25A25 (solute carrier family 25 member 25)
- XKR7 (XK related 7)
- PAK4 (p21 (RAC1) activated kinase 4)
- PPM1G (protein phosphatase, Mg2+/Mn2+ dependent 1G)
- TNNC1 (troponin C1, slow skeletal and cardiac type)
- FAM170A (family with sequence similarity 170 member A)
- PRKCD (protein kinase C delta)
- FGF4 (fibroblast growth factor 4)
- PAX7 (paired box 7)
- VARS1 (valyl-tRNA synthetase 1)
- FGF14-AS2 (FGF14 antisense RNA 2)
- GBF1 (golgi brefeldin A resistant guanine nucleotide exchange factor 1)
